Organism: Danio rerio
Source: ZFIN single-gene phenotypes, by affected structure or process
Aspect: biological process

Genes whose perturbation gives this phenotype (1):
- cyp11c1 (cytochrome P450, family 11, subfamily C, polypeptide 1): (increased process quality) WT + MO1-cyp11c1 ZDB-PUB-131122-2; (decreased process quality) WT + MO1-cyp11c1 ZDB-PUB-131122-2

Further genes annotated to more specific terms (3):
- fdx1 (ferredoxin 1)
- cyp11a1.2 (cytochrome P450 family 11 subfamily A member 1, tandem duplicate 2)
- fdx1b (ferredoxin 1b)

Phenotype: cortisol metabolic process
The chemical reactions and pathways involving cortisol, the steroid hormone 11-beta-17,21-trihydroxypregn-4-ene-3,20-dione. Cortisol is synthesized from cholesterol in the adrenal gland and controls carbohydrate, fat and protein metabolism and has anti-inflammatory properties.
Identifier: GO:0034650
Synonyms: cortisol metabolism
Parent terms: is a glucocorticoid metabolic process; is a primary alcohol metabolic process; is a ketone metabolic process; is a olefinic compound metabolic process; is a tertiary alcohol metabolic process
Child terms with annotated genes: cortisol biosynthetic process (3)
